Gene list: KEGG_MEDICUS_REFERENCE_EDA_EDAR_SIGNALING_PATHWAY
Species: Homo sapiens
Database: MSigDB 2026.2.Hs, KEGG MEDICUS pathways
Description: Pathway Definition from KEGG: EDA -> (EDAR+EDARADD+TRAF6) -> (MAP3K7+TAB2). EDA-EDAR signaling pathway. Pathway ID: N01797. Pathway type: Reference. Pathway class: nt06516 TNF signaling.
Exact source: N01797

Members (6):
EDARADD, MAP3K7, EDAR, TAB2, TRAF6, EDA
